Organism: Homo sapiens
Source: Enrichr library Rummagene kinases
Set type: gene sets mined from supplementary tables of open-access papers
Resource: https://rummagene.com/

Genes (33):
- MAG (myelin associated glycoprotein)
- WNT8B (Wnt family member 8B)
- ITGB5 (integrin subunit beta 5)
- HERC2 (HECT and RLD domain containing E3 ubiquitin protein ligase 2)
- ACTR3 (actin related protein 3)
- MYL12A (myosin light chain 12A)
- PRKAR2A (protein kinase cAMP-dependent type II regulatory subunit alpha)
- DOCK1 (dedicator of cytokinesis 1)
- ROCK1 (Rho associated coiled-coil containing protein kinase 1)
- TUBB2B (tubulin beta 2B class IIb)
- NFATC3 (nuclear factor of activated T cells 3)
- DCC (DCC netrin 1 receptor)
- NFATC4 (nuclear factor of activated T cells 4)
- PLCB4 (phospholipase C beta 4)
- DPYSL5 (dihydropyrimidinase like 5)
- HRAS (HRas proto-oncogene, GTPase)
- KALRN (kalirin RhoGEF kinase)
- MYL12B (myosin light chain 12B)
- FZD10 (frizzled class receptor 10)
- PRKAG2 (protein kinase AMP-activated non-catalytic subunit gamma 2)
- SEMA4G (semaphorin 4G)
- GNG3 (G protein subunit gamma 3)
- NGEF (neuronal guanine nucleotide exchange factor)
- ITGA1 (integrin subunit alpha 1)
- EPHB1 (EPH receptor B1)
- PPP3R2 (protein phosphatase 3 regulatory subunit B, beta)
- LINGO1 (leucine rich repeat and Ig domain containing 1)
- ARPC3 (actin related protein 2/3 complex subunit 3)
- EPHA5 (EPH receptor A5)
- SRGAP1 (SLIT-ROBO Rho GTPase activating protein 1)
- ADAM18 (ADAM metallopeptidase domain 18)
- NTRK3 (neurotrophic receptor tyrosine kinase 3)
- ARPC1A (actin related protein 2/3 complex subunit 1A)

Gene set: PMC4640865-pone.0142693.s006.docx-0-PIK3CB PIK3CB
Study: PMC4640865
